PD232234
Homo sapiens, Probes & Drugs

Targets (4):
- KMT2A (lysine methyltransferase 2A): biochemical pActivity 4.45
- POS-1: biochemical pActivity 5.65
- MEX-5: biochemical pActivity 5.41
- MEN1 (menin 1): biochemical pActivity 4.6
